Cancer Stem Cell Brain Human
Homo sapiens, Enrichr library CellMarker 2024

Set type: marker genes of a cell type
Resource: http://bio-bigdata.hrbmu.edu.cn/CellMarker/

Genes (40):
- ALDH1A1 (aldehyde dehydrogenase 1 family member A1)
- ASCL1 (achaete-scute family bHLH transcription factor 1)
- BMI1 (BMI1 proto-oncogene, polycomb ring finger)
- BOC (BOC cell adhesion associated, oncogene regulated)
- CADM1 (cell adhesion molecule 1)
- CCND2 (cyclin D2)
- CD24 (CD24 molecule)
- CD44 (CD44 molecule (IN blood group))
- CHD7 (chromodomain helicase DNA binding protein 7)
- CLCC1 (chloride channel CLIC like 1)
- CX3CR1 (C-X3-C motif chemokine receptor 1)
- CXCR4 (C-X-C motif chemokine receptor 4)
- EGFR (epidermal growth factor receptor)
- EMX2 (empty spiracles homeobox 2)
- FUT4 (fucosyltransferase 4)
- HES1 (hes family bHLH transcription factor 1)
- HMOX1 (heme oxygenase 1)
- HOXD9 (homeobox D9)
- ITGA6 (integrin subunit alpha 6)
- KIT (KIT proto-oncogene, receptor tyrosine kinase)
- L1CAM (L1 cell adhesion molecule)
- NANOG (Nanog homeobox)
- NES (nestin)
- NFIB (nuclear factor I B)
- NGFR (nerve growth factor receptor)
- NOTCH1 (notch receptor 1)
- OLIG2 (oligodendrocyte transcription factor 2)
- POU3F2 (POU class 3 homeobox 2)
- POU5F1 (POU class 5 homeobox 1)
- PROM1 (prominin 1)
- PTPRC (protein tyrosine phosphatase receptor type C)
- SCAMP3 (secretory carrier membrane protein 3)
- SLC16A1 (solute carrier family 16 member 1)
- SLC2A3 (solute carrier family 2 member 3)
- SOX11 (SRY-box transcription factor 11)
- SOX2 (SRY-box transcription factor 2)
- SOX4 (SRY-box transcription factor 4)
- TCF4 (transcription factor 4)
- THY1 (Thy-1 cell surface antigen)
- ZNF117 (zinc finger protein 117)
